# N4BP1

Organism: Homo sapiens
Source: miEAA, NPInter mature

microRNAs (4):
- hsa-miR-582-3p
- hsa-miR-155-3p
- hsa-miR-93-3p
- hsa-miR-320b
